RPL13A (Saccharomyces cerevisiae): relations recorded in curated interaction databases

RPL13A interacts with ACO1 (IntAct) [PMID 22034500]; ADH1 (IntAct) [PMID 16284124]; ADH2 (IntAct) [PMID 22034500]; ADH3 (IntAct) [PMID 22034500]; BAT1 (IntAct) [PMID 22034500]; BAT2 (IntAct) [PMID 22034500]; CCL1 (IntAct) [PMID 16429126]; CDC123 (IntAct) [PMID 16429126]; CLP1 (IntAct) [PMID 16429126]; CYC1 (IntAct) [PMID 16284124]; ENO1 (IntAct) [PMID 16284124, 22034500]; ENO2 (IntAct) [PMID 16284124]; FPR1 (IntAct) [PMID 16284124]; HAS1 (IntAct) [PMID 16429126]; HEM1 (IntAct) [PMID 22034500]; IDH1 (IntAct) [PMID 22034500]; IDH2 (IntAct) [PMID 22034500]; IMD2 (IntAct) [PMID 16429126]; IMD3 (IntAct) [PMID 16429126]; IMD4 (IntAct) [PMID 16429126]; LEU1 (IntAct) [PMID 16284124, 22034500]; LSG1 (IntAct) [PMID 16429126]; MDH1 (IntAct) [PMID 22034500]; MDN1 (IntAct) [PMID 16429126]; MRM1 (IntAct) [PMID 22034500].
RPL13A interacts with MRP1 (IntAct) [PMID 22034500]; MRPL15 (IntAct) [PMID 22034500]; MRPL17 (IntAct) [PMID 22034500]; MRPL23 (IntAct) [PMID 22034500]; MRPL28 (IntAct) [PMID 22034500]; MRPL3 (IntAct) [PMID 22034500]; MRPL35 (IntAct) [PMID 22034500]; MRPL49 (IntAct) [PMID 22034500]; MRPL51 (IntAct) [PMID 22034500]; MRPS35 (IntAct) [PMID 22034500]; MRPS9 (IntAct) [PMID 22034500]; MRT4 (IntAct) [PMID 16429126]; NAF1 (BioGRID) [PMID 15798213]; NIP7 (IntAct) [PMID 16429126]; NMD3 (IntAct) [PMID 16429126]; NOC4 (BioGRID) [PMID 29361028]; NOP2 (IntAct) [PMID 16429126]; NSA2 (IntAct) [PMID 16429126]; OLA1 (IntAct) [PMID 16284124]; ORC1 (IntAct/BioGRID) [PMID 16429126, 20595233]; PAB1 (IntAct) [PMID 16284124]; PCF11 (IntAct) [PMID 16429126]; PGK1 (IntAct) [PMID 16284124, 22034500]; PIM1 (IntAct) [PMID 16429126]; RAI1 (BioGRID) [PMID 12612077].
RPL13A interacts with RPF1 (IntAct) [PMID 16429126]; RPF2 (IntAct) [PMID 16429126, 23788678]; RPL10 (IntAct) [PMID 16429126]; RPL18A (IntAct) [PMID 16429126]; RPL23A (IntAct) [PMID 16429126]; RPL27A (IntAct) [PMID 16429126]; RPL28 (IntAct) [PMID 16429126]; RPL3 (IntAct) [PMID 16429126]; RPL30 (IntAct) [PMID 16429126]; RPL32 (IntAct) [PMID 22034500]; RPL35A (IntAct/BioGRID) [PMID 16429126, 26195668]; RPL36A (IntAct) [PMID 16429126]; RPL38 (IntAct) [PMID 16429126]; RPL5 (IntAct) [PMID 16284124, 16429126]; RPL7A (IntAct) [PMID 16429126]; RPN1 (IntAct) [PMID 16284124]; RPN2 (IntAct) [PMID 16284124]; RPS13 (IntAct) [PMID 16429126]; RPS17A (IntAct) [PMID 16429126]; RPS17B (IntAct) [PMID 16429126]; RPS2 (IntAct) [PMID 16284124]; RPS27A (IntAct) [PMID 16284124]; RPS5 (IntAct) [PMID 16429126, 22034500]; RRP1 (IntAct) [PMID 16429126]; RRP12 (IntAct) [PMID 16429126].
RPL13A interacts with SDH1 (IntAct) [PMID 22034500]; SEM1 (IntAct) [PMID 16284124]; SSA1 (IntAct) [PMID 16284124, 23217712]; SSA2 (IntAct) [PMID 16284124, 22034500]; SSU72 (IntAct) [PMID 16429126]; TAL1 (IntAct) [PMID 16284124]; TIF1 (IntAct) [PMID 16284124, 22034500]; TOM1 (BioGRID) [PMID 27552055]; TPI1 (IntAct) [PMID 22034500]; UTP20 (IntAct) [PMID 16429126].